# TLE5 (TLE family member 5, transcriptional modulator)

Organism: Homo sapiens
Source: TFLink, small- and large-scale evidence

Targets (3):
EPHA3 RND3 LEF1
